Organism: Homo sapiens
Source: Enrichr library DisGeNET
Set type: genes associated with a disease
Resource: https://www.disgenet.org

Genes (49):
IL23A, IL17A, APCS, DDX43, FSHR, RORC, AIRE, GALT, IL17F, IL17D, CLEC7A, STAT1, DEFB103B, DEFB103A, PLD1, NR4A3, S100B, SLC5A2, CSF2, DEFB1, EGFR, CAP1, ADAM10, SETD1A, DEFB4A,
CHEK1, IL1B, TGFA, TLR1, IL22, SLPI, SYK, IL4, NAT1, CARD9, FUT2, PMM2, STAT3, HSPA4, RFX2, NAT2, CSF3, ADAM17, DEFB4B, NUDT11, TNF, CX3CR1, S100A1, SH2D1A

Gene list: Candidiasis
